Compound: GSK650394A
Species: Homo sapiens
Database: DSigDB
Evidence: kinase inhibitor profiling, MRC panel

Targets (28):
- AURKB (aurora kinase B): 6.0% of control activity at 10.00uM
- CAMKK2 (calcium/calmodulin dependent protein kinase kinase 2): 11.0% of control activity at 0.10uM; 2.0% of control activity at 1.00uM; 2.0% of control activity at 10.00uM
- CDK2 (cyclin dependent kinase 2): 1.0% of control activity at 1.00uM; 0.0% of control activity at 10.00uM
- CSNK1D (casein kinase 1 delta): 12.0% of control activity at 1.00uM; 3.0% of control activity at 10.00uM
- DYRK1A (dual specificity tyrosine phosphorylation regulated kinase 1A): 8.0% of control activity at 10.00uM
- DYRK2 (dual specificity tyrosine phosphorylation regulated kinase 2): 2.0% of control activity at 10.00uM
- FLT1 (fms related receptor tyrosine kinase 1): 15.0% of control activity at 10.00uM
- HIPK2 (homeodomain interacting protein kinase 2): 15.0% of control activity at 10.00uM
- IKBKE (inhibitor of nuclear factor kappa B kinase subunit epsilon): 14.0% of control activity at 10.00uM
- IRAK4 (interleukin 1 receptor associated kinase 4): 12.0% of control activity at 1.00uM; 12.0% of control activity at 10.00uM
- MAP2K1 (mitogen-activated protein kinase kinase 1): 12.0% of control activity at 10.00uM
- MAP3K11 (mitogen-activated protein kinase kinase kinase 11): 5.0% of control activity at 10.00uM
- MAP3K9 (mitogen-activated protein kinase kinase kinase 9): 7.0% of control activity at 10.00uM
- MAP4K2 (mitogen-activated protein kinase kinase kinase kinase 2): 8.0% of control activity at 0.10uM; 3.0% of control activity at 1.00uM; 1.0% of control activity at 10.00uM
- MAPK9 (mitogen-activated protein kinase 9): 9.0% of control activity at 10.00uM
- MELK (maternal embryonic leucine zipper kinase): 8.0% of control activity at 10.00uM
- MINK1 (misshapen like kinase 1): 2.0% of control activity at 10.00uM
- MKNK1 (MAPK interacting serine/threonine kinase 1): 3.0% of control activity at 1.00uM; 3.0% of control activity at 10.00uM
- MKNK2 (MAPK interacting serine/threonine kinase 2): 14.0% of control activity at 1.00uM; 4.0% of control activity at 10.00uM
- NUAK1 (NUAK family kinase 1): 15.0% of control activity at 1.00uM; 10.0% of control activity at 10.00uM
- PHKA2 (phosphorylase kinase regulatory subunit alpha 2): 3.0% of control activity at 1.00uM; 0.0% of control activity at 10.00uM
- PKN2 (protein kinase N2): 5.0% of control activity at 10.00uM
- PLK1 (polo like kinase 1): 5.0% of control activity at 10.00uM
- PRKAA2 (protein kinase AMP-activated catalytic subunit alpha 2): 2.0% of control activity at 1.00uM; 1.0% of control activity at 10.00uM
- SGK1 (serum/glucocorticoid regulated kinase 1): 9.0% of control activity at 1.00uM; 1.0% of control activity at 10.00uM
- STK26 (serine/threonine kinase 26): 13.0% of control activity at 10.00uM
- STK3 (serine/threonine kinase 3): 4.0% of control activity at 10.00uM
- SYK (spleen associated tyrosine kinase): 12.0% of control activity at 10.00uM
